GO0060413 atrial septum morphogenesis
Mus musculus, miEAA, miRWalk GO mature

microRNAs (1):
- mmu-miR-1a-3p
